# positive regulation of protein metabolic process

Organism: Xenopus tropicalis
Source: Gene Ontology annotations
Aspect: biological process
Evidence codes: IEA electronic annotation

Any process that activates or increases the frequency, rate or extent of the chemical reactions and pathways involving a protein.

Genes annotated directly: acts upstream of or within, IEA (5):
abca2, ptk2b, traf7, dtl, trim32

Further genes annotated to more specific terms (83):
- larp1 (La ribonucleoprotein domain family member 1)
- plgrkt (plasminogen receptor, C-terminal lysine transmembrane protein)
- anxa2 (annexin A2)
- ccdc22 (coiled-coil domain containing 22)
- larp4 (La ribonucleoprotein domain family member 4)
- rmnd1 (required for meiotic nuclear division 1 homolog)
- atxn3 (ataxin 3)
- det1 (DET1, COP1 ubiquitin ligase partner)
- tent5b (terminal nucleotidyltransferase 5B)
- wfs1 (Wolfram syndrome 1 (wolframin))
- lin28a (lin-28 homolog A)
- axin2 (axin 2)
- fbxo33 (F-box protein 33)
- ndfip1 (Nedd4 family interacting protein 1)
- uqcc2 (ubiquinol-cytochrome c reductase complex assembly factor 2)
- trib2 (tribbles pseudokinase 2)
- guf1 (GTP binding elongation factor GUF1)
- habp4 (hyaluronan binding protein 4)
- mad2l2 (mitotic arrest deficient 2 like 2)
- foxo1 (forkhead box O1)
- rnf180 (ring finger protein 180)
- prr16 (proline rich 16)
- asb13 (ankyrin repeat and SOCS box containing 13)
- ndfip2 (Nedd4 family interacting protein 2)
- rnft2 (ring finger protein, transmembrane 2)
- tmem259 (transmembrane protein 259)
- pxylp1 (2-phosphoxylose phosphatase 1)
- LOC101733194 (uncharacterized LOC101733194)
- fmr1 (fragile X messenger ribonucleoprotein 1)
- upf3b (UPF3B, regulator of nonsense mediated mRNA decay)
- csnk1e (casein kinase 1 epsilon)
- stub1 (STIP1 homology and U-box containing protein 1, E3 ubiquitin protein ligase)
- trib1 (tribbles pseudokinase 1)
- gsk3a (glycogen synthase kinase 3 alpha)
- cdc20b (cell division cycle 20B)
- LOC116406464
- LOC100492519 (uncharacterized LOC100492519)
- cirbp (cold inducible RNA binding protein)
- fbxo22 (F-box protein 22)
- fxr1 (FMR1 autosomal homolog 1)
- dcun1d3 (DCN1, defective in cullin neddylation 1, domain containing 3)
- klhl40 (kelch like family member 40)
- ssb (Sjogren syndrome antigen B)
- LOC100490339 (uncharacterized LOC100490339)
- cnbp (CCHC-type zinc finger nucleic acid binding protein)
- cpeb3 (cytoplasmic polyadenylation element binding protein 3)
- socs4 (suppressor of cytokine signaling 4)
- nlk.2 (nemo-like kinase, gene 2)
- fzr1 (fizzy/cell division cycle 20 related 1)
- larp4b (La ribonucleoprotein domain family member 4B)
- larp1b (La ribonucleoprotein domain family member 1B)
- phf23 (PHD finger protein 23)
- gsk3b (glycogen synthase kinase 3 beta)
- dcun1d1 (DCN1, defective in cullin neddylation 1, domain containing 1)
- asb9 (ankyrin repeat and SOCS box containing 9)
- frx1l (FMR1 autosomal homolog 1)
- ube2s (ubiquitin conjugating enzyme E2 S)
- gsap (gamma-secretase activating protein)
- sh3bgrl (SH3 domain binding glutamate-rich protein like)
- cdc20 (cell division cycle 20)
- nck1 (NCK adaptor protein 1)
- rnft1 (ring finger protein, transmembrane 1)
- asb5 (ankyrin repeat and SOCS box containing 5)
- trub2 (TruB pseudouridine (psi) synthase family member 2)
- xiap (X-linked inhibitor of apoptosis)
- jmjd4 (jumonji domain containing 4)
- zcchc4 (zinc finger CCHC-type containing 4)
- rwdd3 (RWD domain containing 3)
- pym1 (PYM homolog 1, exon junction complex associated factor)
- nck2 (NCK adaptor protein 2)
- eif5a2 (eukaryotic translation initiation factor 5A)
- dcun1d2 (DCN1, defective in cullin neddylation 1, domain containing 2)
- asb11 (ankyrin repeat and SOCS box containing 11)
- birc2 (baculoviral IAP repeat containing 2)
- upf3a (UPF3A, regulator of nonsense mediated mRNA decay)
- sprtn (SprT-like N-terminal domain)
- pabir2 (PABIR family member 2)
- dazl (deleted in azoospermia-like)
- dhx29 (DEAH-box helicase 29)
- birc7 (baculoviral IAP repeat containing 7)
- clu (clusterin)
- fbxw7 (F-box and WD repeat domain containing 7)
- commd1 (copper metabolism domain containing 1)

Identifier: GO:0051247
Synonyms: positive regulation of cellular protein metabolic process; positive regulation of cellular protein metabolism; positive regulation of protein metabolism; up regulation of cellular protein metabolic process; up regulation of protein metabolic process; up-regulation of cellular protein metabolic process
Parent terms: is a positive regulation of macromolecule metabolic process; is a regulation of protein metabolic process
Regulates: positively regulates protein metabolic process
Child terms with annotated genes: positive regulation of protein modification process (21); positive regulation of translation (30); positive regulation of protein catabolic process (30); positive regulation of proteolysis (3); positive regulation of amyloid precursor protein catabolic process (1); positive regulation of glycoprotein metabolic process (1); positive regulation of protein maturation (2)
